Organism: Xenopus tropicalis
Source: Alliance of Genome Resources disease annotations
Evidence codes: IEA electronic annotation

Associated genes (8):
- atp13a2 (ATPase cation transporting 13A2): implicated via orthology, IEA based on ATP13A2 (Hsa), Atp13a2 (Mmu), YPK9 (Sce)
- atp13a3 (ATPase type 13A3): implicated via orthology, IEA based on YPK9 (Sce), anne (Dme)
- atp13a4 (ATPase type 13A4): implicated via orthology, IEA based on YPK9 (Sce), anne (Dme)
- atp13a5 (ATPase type 13A5): implicated via orthology, IEA based on YPK9 (Sce)
- atp13a5l (ATPase type 13A5 like gene 1): implicated via orthology, IEA based on YPK9 (Sce), anne (Dme)
- atp13al (ATPase type 13A like): implicated via orthology, IEA based on YPK9 (Sce)
- LOC100494846 (probable cation-transporting ATPase 13A5): implicated via orthology, IEA based on YPK9 (Sce)
- LOC116406486 (probable cation-transporting ATPase 13A4): implicated via orthology, IEA based on YPK9 (Sce)

Disease: Kufor-Rakeb syndrome
An early-onset Parkinson's disease that is characterized by supranuclear gaze palsy, spasticity, and dementia and has material basis in homozygous or compound heterozygous mutation in the ATP13A2 gene, which encodes a lysosomal type 5 ATPase, on chromosome 1p36.
Identifier: DOID:0060556
Synonyms: autosomal recessive Parkinson's disease 9, juvenile-onset; autosomal recessive Parkinson disease 9; autosomal recessive Parkinson disease 9, juvenile onset; KRPPD; KRS; pallidopyramidal degeneration with supranuclear upgaze paresis and dementia
Parent terms: is a autosomal recessive disease; is a early-onset Parkinson's disease; is a syndrome
